Gene set: organism hypersensitive ionizing radiation WBPhenotype:0000711
Species: Caenorhabditis elegans
Database: WormEnrichr library RNAi Phenotypes WormBase 2018
Set type: genes associated with a phenotype

Genes (59):
rpa-2, ccnk-1, popl-7, eel-1, syp-1, nobh-1, cand-1, Y40B1B.7, F16B4.5, rfc-1, tsfm-1, sex-1, lin-40, ccf-1, C25A1.16, atm-1, rad-50, ubh-2, penr-1, sams-4, scc-2, garr-1, pcyt-1, isw-1, hrg-13,
gsp-1, xpo-3, Y48A6B.3, vps-37, mup-2, gmpr-1, sams-5, sams-3, rad-51, ubh-3, ulp-4, mus-101, myo-3, nola-3, gtbp-1, ani-2, Y111B2A.12, Y62E10A.24, exos-3, dnj-22, emb-4, drh-3, K08F4.3, npp-15, fath-1,
wwp-1, rcq-5, K07F5.14, F55F10.1, znf-593, sup-37, ina-1, tnt-2, W05H12.1
